# regulation of chemotaxis

Organism: Dictyostelium discoideum
Source: Gene Ontology annotations
Aspect: biological process
Evidence codes: IEA electronic annotation; IGI genetic interaction; IMP mutant phenotype

Any process that modulates the frequency, rate or extent of the directed movement of a motile cell or organism in response to a specific chemical concentration gradient.

Genes annotated directly (17):
- acaA (adenylate cyclase): acts upstream of or within, IMP PMID:15821137
- gbpC (DEP domain-containing protein): acts upstream of or within, IMP PMID:15827084; IMP PMID:18673369
- gbpD (RasGEF domain-containing protein): acts upstream of or within, IMP PMID:15827084
- gcA (guanylyl cyclase): acts upstream of or within, IGI with sgcA PMID:22081140
- mlkA (CAM kinase): acts upstream of or within, IMP PMID:16546177
- nfaA (Ras GTPase activation domain-containing protein): acts upstream of or within, IMP PMID:18948008
- pikA (phosphatidylinositol-4,5-diphosphate 3-kinase): acts upstream of or within, IGI with pikB, pikC, pikH, pikG PMID:22081140 | involved in, IEA
- pikB (phosphatidylinositol-4,5-diphosphate 3-kinase): acts upstream of or within, IGI with pikA, pikC, pikH, pikG PMID:22081140 | involved in, IEA
- pikC (phosphatidylinositol-4,5-diphosphate 3-kinase): acts upstream of or within, IGI with pikA, pikB, pikH, pikG PMID:22081140 | involved in, IEA
- pikF (phosphatidylinositol 3-kinase): acts upstream of or within, IGI with pikA, pikB, pikC, pikH PMID:22081140
- pikG (phosphatidylinositol 3-kinase): acts upstream of or within, IGI with pikA, pikB, pikC, pikH PMID:22081140
- pikH (Phosphatidylinositol 3-kinase): acts upstream of or within, IGI with pikA, pikB, pikC, pikG PMID:22081140
- pkbA (AKT family protein kinase): acts upstream of or within, IGI with pkgB PMID:22081140 | involved in, IEA
- pkgB (SGK family protein kinase): acts upstream of or within, IGI with pkbA PMID:22081140 | involved in, IEA
- plaA (calcium-independent PLA2): acts upstream of or within, IGI with pikA, pikB, pikC, pikG PMID:22081140
- ppp4C (protein phosphatase 4 catalytic subunit): acts upstream of or within, IGI with mekA PMID:17353263
- sgcA (guanylyl cyclase): acts upstream of or within, IGI with pkgB, plaA PMID:22081140

Further genes annotated to more specific terms (19):
gpaI rasC rasG rckA dhkC plc nhe1 dgkA regA rapB calA vasP rdeA zakA gskA rapC racE DDB_G0292036 pdeE

Identifier: GO:0050920
Parent terms: is a regulation of response to external stimulus; is a regulation of locomotion
Regulates: regulates chemotaxis
Child terms with annotated genes: positive regulation of chemotaxis (9); negative regulation of chemotaxis (5); regulation of positive chemotaxis (17)
